Set: response to organonitrogen compound
Species: Homo sapiens
Database: Harmonizome dataset GO Biological Process Annotations 2015
Description: Any process that results in a change in state or activity of a cell or an organism (in terms of movement, secretion, enzyme production, gene expression, etc.) as a result of an organonitrogen stimulus. An organonitrogen compound is formally a compound containing at least one carbon-nitrogen bond. (Gene Ontology, GO_0010243)
Link: http://amigo.geneontology.org/amigo/term/GO:0010243
Set type: biological process

Genes (577):
AACS AANAT AARS1 ABAT ABCC2 ABCC4 ABL1 ACSL6 ACVR1C ADA ADCY1 ADCY2 ADCY3 ADCY4 ADCY5 ADCY6 ADCY7 ADCY8 ADCY9 ADIPOQ ADM ADRA1B ADSS2 AGRP AGTR2
AGXT AIF1 AKAP6 AKAP9 AKT1 AKT2 ALDH3A1 ALDOC ANXA1 AOC1 APEX1 APLP1 APOBEC1 APOC3 APOE APRT AQP1 AQP2 AQP8 AQP9 AREG ARG1 ARHGEF2 ASCL1 ASNS
ASS1 ATP1A2 ATP2B4 ATP4B ATP6V0E1 AVP AVPR1A AVPR1B AVPR2 BAD BCHE BCKDHB BCL2 BCL2L1 BDH1 BDNF BHMT BIRC2 BLK BLM BMP7 BRAF BRCA1 BSG BTG2
C2CD5 C5AR1 CACYBP CAD CAMP CAPN10 CAPN2 CARD9 CARM1 CASP1 CASQ2 CAV1 CCKAR CCL2 CCN2 CCNA2 CCND1 CCNG1 CDH1 CDK1 CDKN1A CDKN1B CDO1 CEBPA CEBPB
CFL1 CFTR CHEK1 CHRNA4 CHRNB2 CHUK CITED1 CNGA3 CNR1 CNR2 COL16A1 COL1A1 COL1A2 COL3A1 COL4A1 COL5A2 COL6A1 CPEB1 CPEB2 CPEB3 CPEB4 CPS1 CREB1 CREM CRH
CRHBP CRHR1 CRHR2 CRY1 CSK CTNNA1 CTNNB1 CXCL12 CYBA CYC1 CYP11A1 CYP17A1 CYP2E1 DAG1 DBH DCC DDC DENND4C DGKQ DHFR DHODH DIAPH1 DMTN DNMT1 DNMT3A
DNMT3B DPYSL2 DRD1 DRD2 DRD3 DRD4 DRD5 DUOX1 DUOX2 DUSP1 EDN1 EDNRA EGFR EGR1 EGR2 EGR3 EGR4 EIF2B1 EIF2B2 EIF2B3 EIF2B4 EIF2B5 EN1 ENPP1 EPM2AIP1
EREG F7 FABP3 FER FFAR4 FGR FKBP1A FLT3 FOS FOSB FOSL1 FOSL2 FOXO1 FYN GABRA1 GABRB1 GABRB2 GABRB3 GABRG2 GAL GALP GATM GCG GCGR GCK
GCNT1 GFPT1 GGH GHRHR GHSR GIP GJA1 GLP1R GLP2R GNAI1 GNAL GNAO1 GNAT3 GNB1 GNB2 GNB3 GNB4 GNG10 GNG11 GNG12 GNG13 GNG2 GNG3 GNG4 GNG5
GNG7 GNG8 GNRHR GOT1 GPD1 GPER1 GPIHBP1 GPLD1 GPR173 GPR22 GPRC6A GPX1 GRIN1 GRIN2A GSK3A GSN GSS GSTM2 HADH HADHA HCK HCN1 HCN2 HCN3 HCN4
HCRTR1 HCRTR2 HDAC2 HDAC5 HDAC9 HHEX HLCS HMGCS1 HMOX1 HNMT HOMER1 HPRT1 HRH1 HSD11B2 HSP90B1 HTR1B HTR3A ICAM1 IGF2 IGFBP5 IL10 IL13 IL1B IL1RN IL6
INHBB INPP5K INPPL1 INSIG2 INSR IPO5 IRAK1 IRAK3 IRF5 IRS1 IRS2 ITGA2 ITPR2 JAG1 JUN JUNB JUND JUP KAT2B KCNE1 KCNJ11 KCNK1 KCNQ1 KLF1 KLF10
KLF11 KLF15 KLF2 KLF3 KLF4 KLF5 KYNU LAMTOR1 LAMTOR2 LAMTOR3 LAMTOR4 LAMTOR5 LCK LEP LPIN1 LRP5 LRP6 LRRK2 LYN MAPK14 MAPK9 MAS1 MAX MC4R MDM2
MEF2C MGARP MGMT MGST1 MGST2 MMP19 MMP2 MMP3 MSX1 MTHFR MTOR MTUS1 MYO5A NDUFS4 NEFL NEURL1 NFKB1 NFKBIA NGF NKX6-1 NLRP1 NNMT NOD2 NOTCH1 NOX4
NPFF NPFFR1 NPFFR2 NPPA NR1H4 NR4A2 NR4A3 NRF1 NSMF NTRK1 OGG1 OGT OPRM1 OTC OXT OXTR P2RX1 P2RX2 P2RX3 P2RX4 P2RX7 P2RY11 PAK1 PANX1 PARP1
PAX4 PAX6 PCK1 PCSK9 PDE1B PDE2A PDE3A PDE3B PDE4B PDE4D PDGFB PDGFC PDGFD PDGFRA PDPK1 PDX1 PDXP PEA15 PER1 PFKFB1 PIK3C3 PIK3R1 PIK3R2 PKLR PLA2G1B
PLA2G5 PLAT PLN POR PPARA PPARG PPARGC1A PPARGC1B PPAT PPP1R1B PPP1R9B PPP2R2A PPP3CA PPP5C PRKAA1 PRKACA PRKACB PRKACG PRKAR1A PRKAR1B PRKAR2A PRKAR2B PRKCE PRKCG PRKCI
PRKDC PRKN PRLH PSMB2 PTEN PTGS2 PTK2B PTPRN QDPR QRFPR RAB10 RAB12 RAB13 RAB31 RAB8A RAB8B RAD51 RAP1A RAP1B RAPGEF1 RAPGEF2 RAPGEF3 RBP4 RELA REN
RETN RHOQ RIPK2 RNLS RPS6KB1 RPTOR RRAGA RRAGB RRAGC RRAGD RYR1 RYR2 RYR3 SCAP SDC1 SDC2 SELENOS SELL SERPINA7 SESN2 SESN3 SFRP1 SFTPC SH3BP4 SIN3A
SIRT1 SIRT2 SLC18A2 SLC1A2 SLC22A6 SLC22A8 SLC25A33 SLC26A3 SLC26A6 SLC27A1 SLC2A4 SLC34A1 SLC38A9 SLC5A5 SLC6A1 SLC6A3 SLC6A4 SLC7A11 SLC8A1 SLC8A3 SLC9A1 SLIT2 SMAD1 SMPD1 SNCA
SNCG SOCS1 SOD1 SORBS1 SORT1 SOX9 SPARC SPHK1 SPIDR SRC SRD5A2 SREBF1 SRR SSH1 SST SSTR1 SSTR2 SSTR3 SSTR4 SSTR5 STAR STAT1 STC1 STC2 STK11
STXBP3 TAC1 TACR1 TACR3 TBC1D4 TEK TFF1 TFF3 TH THBD TIMP1 TIMP4 TLR2 TMBIM6 TMED10 TNF TNFAIP3 TNFRSF1A TNFSF10 TP73 TRDMT1 TREM2 TRIB3 TRIM16 TRIM24
TRPC3 TRPV1 TSC1 TSPO TYMS UBD UBE2B UBR1 UBR2 UCP2 UCP3 UMODL1 UPRT UQCRC1 UROS USF1 VAMP2 VCAM1 VGF WDTC1 WNT1 WNT10B WT1 XBP1 YES1
YWHAG ZEB1
